# microtubule sliding

Organism: Candida albicans SC5314
Source: Gene Ontology annotations
Aspect: biological process
Evidence codes: IEA electronic annotation

The movement of one microtubule along another microtubule.

Genes annotated directly (1):
- KAR3 (Kar3p): acts upstream of or within, IEA

Identifier: GO:0051012
Synonyms: microtubule translocation
Parent terms: is a microtubule-based movement
Child terms with annotated genes: minus-end directed microtubule sliding (1); plus-end directed microtubule sliding (1)
